oligosaccharyltransferase complex binding
Canis lupus familiaris, Gene Ontology annotations

Binding to an oligosaccharyltransferase complex.

Identifier: GO:0062062
Parent terms: is a protein-containing complex binding
Aspect: molecular function
Evidence codes: IBA biological aspect of ancestor; IDA direct assay

Genes annotated directly (1):
- TUSC3 (tumor suppressor candidate 3): enables, IDA PMID:12887896

Genes annotated directly: enables, IBA (4):
- A0A8I3MG14
- LOC119868947 (transmembrane protein 258-like)
- LOC119872320 (transmembrane protein 258-like)
- TMEM258 (transmembrane protein 258)
